Organism: Danio rerio
Source: Alliance of Genome Resources curated wild-type expression
Aspect: zebrafish anatomy
Further genes annotated only to more specific terms: 685

Genes expressed here (61):
- adtrp1 (androgen dependent TFPI regulating protein 1): (Pharyngula:Prim-5, RNA in situ) PMID:30571485; (Hatching:Long-pec, RNA in situ) PMID:30571485
- apln (apelin): (Hatching:Long-pec, RNA in situ) PMID:27248505
- aplnra (apelin receptor a): (Hatching:Long-pec, RNA in situ) PMID:27248505
- aplnrb (apelin receptor b): (Hatching:Long-pec, RNA in situ) PMID:27248505
- aqp1a.1 (aquaporin 1 (Colton blood group) a, tandem duplicate 1): (Hatching:Long-pec, RNA in situ) PMID:20739606
- arap3 (ArfGAP with RhoGAP domain, ankyrin repeat and PH domain 3): (Segmentation:20-25 somites, RNA in situ) PMID:24163130
- cad (carbamoyl-phosphate synthetase 2, aspartate transcarbamylase, and dihydroorotase): (Hatching:Long-pec, RNA in situ) PMID:25294789
- casp20 (caspase 20, apoptosis-related cysteine peptidase): (Pharyngula:Prim-5, RNA in situ) PMID:29791492
- cdh5 (cadherin 5): (Hatching:Long-pec, RNA in situ) PMID:17911384; (Pharyngula:Prim-5, RNA in situ) PMID:17911384; 3 more
- cldn5b (claudin 5b): (Pharyngula:Prim-5, RNA in situ) PMID:20653957
- col4a1 (collagen, type IV, alpha 1): (Pharyngula:Prim-5, RNA in situ) PMID:25250569
- cyp1a (cytochrome P450, family 1, subfamily A): (Hatching:Long-pec, immunohistochemistry) PMID:21964300
- ednraa (endothelin receptor type Aa): (Segmentation:20-25 somites, RNA in situ) PMID:17166927
- efnb2a (ephrin B2a): (Pharyngula:Prim-25, RNA in situ) PMID:32275659
- eng (endoglin): (Pharyngula:Prim-25, RNA in situ) PMID:28530658; (Pharyngula:Prim-5, RNA in situ) PMID:31064821; 5 more
- etsrp (ETS1-related protein): (Pharyngula:Prim-25, RNA in situ) PMID:35276066; (Pharyngula:Prim-15, RNA in situ) PMID:35276066; 1 more
- fam43b (family with sequence similarity 43 member B): (Hatching:Long-pec, RNA in situ) PMID:19542019
- fli1 (Fli-1 proto-oncogene, ETS transcription factor): (Segmentation:20-25 somites, RNA in situ) PMID:25044883; (Pharyngula:Prim-5, RNA in situ) PMID:11861480; 5 more
- fli1rs (Fli-1 proto-oncogene, ETS transcription factor-related sequence): (Larval:Protruding-mouth, RNA in situ) PMID:28108843
- flt4 (fms related receptor tyrosine kinase 4): (Pharyngula:Prim-5, RNA in situ) PMID:23719382
- fmnl3 (formin like 3): (Pharyngula:Prim-15, RNA in situ) PMID:25584797
- foxc1a (forkhead box C1a): (Pharyngula:Prim-5, RNA in situ) PMID:29162723; (Hatching:Long-pec, RNA in situ) PMID:29162723
- ftr82 (finTRIM family, member 82): (Pharyngula:Prim-5, RNA in situ) PMID:28098794
- gak (cyclin G associated kinase): (Pharyngula:Prim-5, RNA in situ) PMID:20082716
- gja1b (gap junction protein alpha 1b): (Pharyngula:Prim-5, RNA in situ) PMID:20020200
- gtpbp1l (GTP binding protein 1, like): (Pharyngula:Prim-5, RNA in situ) PMID:36551964
- hbaa1 (hemoglobin, alpha adult 1): (Larval:Protruding-mouth, RNA in situ) PMID:22537494; (Hatching:Long-pec, RNA in situ) PMID:22537494; 2 more
- hbae1.1 (hemoglobin, alpha embryonic 1.1): (Larval:Protruding-mouth, RNA in situ) PMID:22537494; (Larval:Day 5, RNA in situ) PMID:22537494; 2 more
- hbae3 (hemoglobin alpha embryonic-3): (Larval:Day 5, RNA in situ) PMID:22537494; (Larval:Day 4, RNA in situ) PMID:22537494; 2 more
- hbae5 (hemoglobin, alpha embryonic 5): (Hatching:Long-pec, RNA in situ) PMID:22537494; (Larval:Day 5, RNA in situ) PMID:22537494; 1 more
- hbba1 (hemoglobin, beta adult 1): (Larval:Day 4, RNA in situ) PMID:22537494; (Larval:Protruding-mouth, RNA in situ) PMID:22537494; 1 more
- hbba2 (hemoglobin, beta adult 2): (Larval:Day 5, RNA in situ) PMID:22537494; (Larval:Protruding-mouth, RNA in situ) PMID:22537494; 1 more
- hbbe1.1 (hemoglobin beta embryonic-1.1): (Larval:Day 4, RNA in situ) PMID:22537494; (Larval:Day 5, RNA in situ) PMID:22537494; 2 more
- hbbe2 (hemoglobin beta embryonic-2): (Larval:Protruding-mouth, RNA in situ) PMID:22537494; (Larval:Day 4, RNA in situ) PMID:22537494; 2 more
- hbbe3 (hemoglobin beta embryonic-3): (Larval:Protruding-mouth, RNA in situ) PMID:22537494; (Hatching:Long-pec, RNA in situ) PMID:22537494; 2 more
- itgb1b (integrin subunit beta 1b): (Pharyngula:Prim-5, RNA in situ) PMID:26310270
- kdrl (kinase insert domain receptor like): (Segmentation:20-25 somites, RNA in situ) PMID:22750409; (Pharyngula:Prim-25, RNA in situ) PMID:19450519; 20 more
- klf2a (KLF transcription factor 2a): (Pharyngula:Prim-25, RNA in situ) PMID:21389051
- lama1 (laminin subunit alpha 1): (Pharyngula:Prim-5, RNA in situ) PMID:27856309
- lamc3 (laminin subunit gamma 3): (Pharyngula:Prim-5, RNA in situ) PMID:29417095; (Hatching:Long-pec, RNA in situ) PMID:29417095
- ldb2a (LIM domain binding 2a): (Segmentation:20-25 somites, RNA in situ) PMID:9507128
- micall2a (mical-like 2a): (Pharyngula:Prim-5, RNA in situ) PMID:21035094
- mpc1 (mitochondrial pyruvate carrier 1): (Pharyngula:Prim-5, RNA in situ) PMID:28397687
- mpc2b (mitochondrial pyruvate carrier 2b): (Hatching:Long-pec, RNA in situ) PMID:28397687; (Pharyngula:Prim-5, RNA in situ) PMID:28397687
- plcg1 (phospholipase C, gamma 1): (Segmentation:26+ somites, RNA in situ) PMID:23220656
- plk2a (polo-like kinase 2a (Drosophila)): (Hatching:Long-pec, RNA in situ) PMID:26004360; (Pharyngula:Prim-25, RNA in situ) PMID:26004360; 1 more
- plk2b (polo-like kinase 2b (Drosophila)): (Pharyngula:Prim-5, RNA in situ) PMID:26004360; (Hatching:Long-pec, RNA in situ) PMID:26004360
- plpp1a (phospholipid phosphatase 1a): (Pharyngula:Prim-5, RNA in situ) PMID:27088892
- plpp3 (phospholipid phosphatase 3): (Pharyngula:Prim-5, RNA in situ) PMID:27088892
- plxnd1 (plexin D1): (Pharyngula:Prim-5, RNA in situ) PMID:15239959
- reck (reversion-inducing-cysteine-rich protein with kazal motifs): (Segmentation:26+ somites, RNA in situ) PMID:22296847; (Pharyngula:Prim-15, RNA in situ) PMID:22296847
- s1pr1 (sphingosine-1-phosphate receptor 1): (Pharyngula:Prim-5, RNA in situ) PMID:22951644; (Hatching:Long-pec, RNA in situ) PMID:29922649; 2 more
- sec14l8 (SEC14-like lipid binding 8): (Pharyngula:Prim-5, RNA in situ) PMID:28463110
- selplg (selectin P ligand): (Pharyngula:Prim-5, RNA in situ) PMID:21755364; (Hatching:Long-pec, RNA in situ) PMID:21755364
- sox18 (SRY-box transcription factor 18): (Pharyngula:Prim-5, RNA in situ) PMID:21726513; (Pharyngula:Prim-5, RNA in situ) PMID:24163130
- sox7 (SRY-box transcription factor 7): (Pharyngula:Prim-5, RNA in situ) PMID:21726513
- stab2 (stabilin 2): (Pharyngula:Prim-5, RNA in situ) PMID:28098794
- tek (TEK tyrosine kinase, endothelial): (Pharyngula:Prim-5, RNA in situ) PMID:23719382; (Pharyngula:Prim-5, RNA in situ) PMID:25001479
- timp2b (TIMP metallopeptidase inhibitor 2b): (Pharyngula:Prim-5, RNA in situ) PMID:24098510
- tll1 (tolloid-like 1): (Segmentation:26+ somites, RNA in situ) PMID:21654806
- tmem88a (transmembrane protein 88 a): (Pharyngula:Prim-5, RNA in situ) PMID:23924634; (Segmentation:20-25 somites, RNA in situ) PMID:23924634

Structure: vasculature
Is an interconnected tubular multi-tissue structure that contains fluid that is actively transported around the organism.
Identifier: ZFA:0005249
Parent terms: is a multi-tissue structure; part of cardiovascular system
Child terms with annotated genes: axial vasculature (431); blood vasculature (590); cranial vasculature (166); vascular endothelium (74); pharyngeal vasculature (49); trunk vasculature (408); post-vent vasculature (157); fin vasculature (7); lymph vasculature (9); microcirculatory vessel (5); vascular sprouts (4); vascular plexus (90); mural cell (12)
